Organism: Rattus norvegicus
Source: miEAA, GO Annotations indirect mature

microRNAs (9):
rno-miR-101a-3p, rno-miR-139-5p, rno-miR-200a-3p, rno-miR-206-3p, rno-miR-29a-3p, rno-miR-30a-5p, rno-miR-433-3p, rno-miR-494-3p, rno-miR-99a-5p

microRNA set: positive regulation of epithelial cell migration (GO:0010634)
